Gene set: PMC6907053-3435901.f1.xlsx-Supplement Table 2 Down genes-Unnamed 9
Species: Homo sapiens
Database: Enrichr library Rummagene signatures
Study: PMC6907053
Set type: gene sets mined from supplementary tables of open-access papers
Resource: https://rummagene.com/

Labelled down (248):
TSPAN9, CHAC2, GSTT1, IFNL1, HEY1, DNAH2, ADHFE1, OR2T29, MTRR, HSFY1, LSP1, HYCC1, DDX11L8, ZDHHC8, CCL2, CEP250, CAPS2, WDR20, LELP1, NKD1, SLC3A1, RASGEF1A, DPEP1, TMEM165, ANTXRL,
ENPP7, OPRL1, TMEM74, WDR87, KBTBD11, NEBL, SAA2, CXCL3, TUG1, SESN3, IGF2, CCL4, TGFBR2, TPK1, SHTN1, FCHSD1, REG1A, SLC7A5, ADH1A, SLC30A3, MDFIC, SLTM, DPYSL5, SPG7, GPHA2,
KCNK2, MGAT4A, VIT, TNFAIP6, TNFAIP3, ROR2, APELA, COL9A2, TUBB2B, BOC, PLAU, ENTPD8, SLC1A7, ARF3, NOSTRIN, TMEM191B, NR4A2, DMRT1, RIPOR3, KRTAP7-1, UROS, CXCL1, TOX3, MEMO1, TINAG,
ZBTB46, LHFPL3, IQCF1, F3, VEZF1, ID4, CCL4L1, AKR1B10, NFKBIA, DQX1, PODN, DLX2, HSFY2, MAP7, KIF22, PYCR1, ZCCHC12, FAM47B, LPAR2, PRODH, EPHA3, CCL21, RAB44, ADH7, SERPINA1,
OR2T4, LRRC8B, CCN4, DOK2, CHN2, ADAMTS14, DMAC1, FAM47C, IL6, HGF, SLITRK6, FOSB, VPREB3, ACSS1, SLC28A3, PTPRCAP, PIK3CB, CD300A, ARHGAP42, PARD6B, CD160, IFNL3, PALLD, ALPL, GCK,
PIPOX, ACTA1, OSM, FAM107A, SLC14A2, F2R, PLA2G4F, TMEM191C, IER3, KRT5, ABTB3, SHC4, SERPINA3, NFKBIZ, PCNX4, KERA, MN1, CLEC3B, MYH11, SMIM5, KCNE4, ICMT, RANBP3L, CSGALNACT1, PHEX,
ADH1B, CHI3L1, ITPKB, KCNAB1, VSX1, KIT, SLPI, S100A14, RFLNA, DDX12P, EFR3B, CRB2, RYR1, LYPD8, NHSL2, SAMD5, RHPN2P1, GDF5, PDE1A, MGP, LRRTM2, CYP4B1, PYHIN1, IFNL2, ZC3H12A,
UBE3B, ATP6V1G3, CCL20, RAB11FIP1, VCAM1, JAG1, SUSD2, RHPN2, NLGN3, RARRES1, ALPK2, SLC17A3, INTS6, CCL4L2, DEFB118, PAFAH1B2, CSF2RB, FRAT1, KRT40, TNF, MNDA, CATSPERH, ADH1C, TYSND1, GZF1,
ZCCHC18, REG1B, S100A3, OR2T5, AIDA, AASDH, RTN4RL1, CSF1, FCGR1A, HIF3A, IFFO1, RRAD, BCOR, SPATA9, IGSF6, PTPRO, CPNE5, FABP12, F2RL1, JAK3, SLC6A13, HS3ST3B1, LRRC14B, DDX11, ADAMTS1,
AKR1B15, ACBD4, PKD1, ONECUT3, FCGR1BP, ERICH2, ALDH1L1, SCN5A, PER2, HOATZ, FAM47A, IVNS1ABP, CXCL2, CACNB2, FAM47DP, RAB27A, B4GALNT3, SULF2, ST8SIA1, PSMF1, SAA1, ADAMTSL4, ADAMTS17
